Organism: Danio rerio
Source: Gene Ontology annotations
Aspect: molecular function
Evidence codes: IBA biological aspect of ancestor; IDA direct assay; IEA electronic annotation

Genes annotated directly (1):
- uxs1: enables, IDA PMID:20226781; IEA; IBA

GO term: UDP-glucuronate decarboxylase activity
Catalysis of the reaction: H+ + UDP-alpha-D-glucuronate = CO2 + UDP-alpha-D-xylose.
Identifier: GO:0048040
Synonyms: UDP-glucuronic acid decarboxylase activity
Parent terms: is a carboxy-lyase activity
